Transcription factor: NR4A3 (nuclear receptor subfamily 4 group A member 3)
Species: Homo sapiens
Database: ChEA3 tissue library, hematopoietic
Content: genes co-expressed with the factor in samples of this tissue

Co-expressed genes (300):
AC013444.1 OR5B21 NR4A2 NR4A1 BHLHE40 KDM6B GPR183 ASTL FOSL2 IL1RN CD83 CH507-42P11.8 PFKFB3 TNFAIP3 SGK1 RP11-404F10.5 CSNK1D KRT8P42 ZC3H12A PIM3 CDKN1A ARL4C CSRNP1 TAMALIN NFKB2
PTGS2 ETV3 RTP5 IL1B REL NFKB1 EGR3 MIDN ATP2B1 MTRNR2L3 NFKBID METRNL TSPYL2 PDCD1 BIRC3 PLAUR BTG1 CXCL16 GJB2 GAL3ST2 GADD45B MYADM ICOSLG PDE4B PPP1R15A
DUSP8 ARL5B TRAF4 JUND BCL3 SYN1 MAP3K8 GABARAPL1 ADORA2A AKAP13 RP4-639J15.2 SERPINB2 RP11-470B22.1 TIPARP NFKBIA GPR84 RELB ARID5A MSC GNA13 CXCL8 PER1 PHLDA1 FBRS CTD-2336O2.2
SKI STX11 RAPGEF1 JUNB ZFP36 HLA-DQB1 FOSB TRAF1 RARA CCR7 CD86 CYTH1 IFFO2 PURB RNF19B SH2B3 SMAD7 PPP1R16B THBS1 PLK3 DLL1 MEF2D PTGER4 SNAI1 CDS1
ATF3 CYTIP EZR EIF1 RGCC GEM BRD2 HBEGF EMP1 MXD1 WDR45B EHD1 CBX4 CXCL2 RUNX3 RAB8B ZFP36L1 FEM1C CD55 FMNL1 NEU4 ZNF331 REXO1 TMEM88 NFKBIZ
JOSD1 CROCCP5 TP53BP2 OR14A16 RILPL2 CHMP1B RIN3 RALGDS CYRIA MTRNR2L10 HPCAL4 HLA-B CREM CRLF2 SOCS3 FTH1 RASD2 CCL3L3 PLEKHM2 KLF6 HLA-DRB1 EGR2 KDM2A INSM1 CXCR4
SQSTM1 WNT1 PTPN1 DDX3X PELI1 GTPBP1 BTG2 MOAP1 UPP1 CCL3 IL10RA MTND2P28 MMP19 NINJ1 SLC2A3 RPL34P3 ADAM8 DUSP5 AHR IL1A SLC25A47P1 MTCO1P4 BCL2A1 CSF1 RGS1
HIC1 ELF4 SPOCK2 NLRP3 B3GNT5 BICD1P1 RELT PDE4D MFSD2A GPR132 MCL1 CYLD NAB2 SLC15A3 THBD UBD PPP1R15B SARAF GNA15 SAMSN1 CXCL3 TP53INP2 DUSP2 HLA-A OSM
RASSF5 UBALD1 GU182352.1 ICAM1 HLA-DPA1 MMP7 HLA-C PPTC7 MAPKAPK2 ATXN1L LGALS12 CCT8L1P DNAH1 CCL19 EREG SPATA2L IDO1 JARID2 NAMPT PIK3R5 RP11-815I22.1 KRT8P46 IL6 RP3-492P14.2 NFIL3
LAPTM5 ATXN7 DYRK1A LAMP3 TNNC2 GPRIN3 TLE3 UBAP1 PTP4A1 IQSEC1 DRGX MAPK8IP3 STK17B ETF1 UBALD2 CCL7 SLC6A3 CFB LIMD2 CD7 IER3 S1PR1 CD44 SRSF5 AKIRIN1
CHMP4B YPEL5 PHF1 TNF KLHL15 EEIG1 PLEKHG2 CAMK1G LVRN ADRA2B GZF1 ULK1 AC092570.4 RELA KLF2 DDIT3 SLC9A8 KLF4 BACH1 IL4I1 CD274 PEBP4 ABHD17A HIPK1 S100A10
HELZ2 KYNUP3 AREG TMEM259 ITPKB FURIN AF165138.7 ARL8A RP11-40A7.2 IER2 RP13-644M16.4 G0S2 PLEKHO1 CCNL1 HAPSTR1 DNAJB2 TNFRSF4 EP300 CRY2 TET3 PPIF LMNA DOT1L RRP12 SNX9
